GOBP_NEGATIVE_REGULATION_OF_SMALL_GTPASE_MEDIATED_SIGNAL_TRANSDUCTION
Homo sapiens, MSigDB 2026.2.Hs, GO biological process

negative regulation of small GTPase mediated signal transduction

Exact source: GO:0051058

Members (63):
ABL2, ARHGAP12, ARHGAP17, ARHGAP22, ARHGAP24, ARHGAP25, ARHGAP29, ARHGAP30, ARHGAP35, ARHGAP44, ARHGAP45, CCDC125, CD2AP, CGNL1, CHORDC1, CSNK1E, CTBP1, CUL3, CYRIB, DAB2IP, DLC1, EPHB2, FBP1, FLCN, GIT1,
GMIP, HEG1, ITGA3, KANK1, KCTD10, KCTD13, LZTR1, MAPKAP1, MFN2, MIR21, MIR223, MIR29B1, MYOC, NUP62, PPP2CB, RASA2, RASA3, RASA4, RASA4B, RASAL1, RASAL3, RASIP1, RIPOR1, RIPOR2, SCAI,
SH3BP1, SLIT2, SPRY1, SPRY2, SPRY3, SPRY4, STAMBP, STMN3, SYNGAP1, TGFB2, TNFAIP1, WNK1, WNT4
